microRNA set: UUUUCCU
Species: Arabidopsis thaliana
Database: miEAA, miRBase Seed family mature

microRNAs (2):
ath-miR472-3p ath-miR865-3p
